# Tonsil (part 1 of 5)

Organism: Homo sapiens
Source: Enrichr library Jensen TISSUES
Set type: genes or proteins expressed in a tissue or cell type
Resource: http://tissues.jensenlab.org/

Genes (13807):
61E3, A-575C2, A1CF, A2A3Q1, A2BGT6, A2M, A2ML1, A4D104, A4D1Z2, A4D251, A4GALT, A8MUH5, A8MZ04, AAAS, AACS, AADAC, AADACL4, AADAT, AAGAB, AAK1, AAMDC, AAMP, AANAT, AAR2, AARD,
AARS1, AARS2, AASDH, AASDHPPT, AASS, AATF, ABAT, ABCA1, ABCA10, ABCA12, ABCA13, ABCA2, ABCA3, ABCA5, ABCA7, ABCA9, ABCB1, ABCB10, ABCB4, ABCB5, ABCB7, ABCB8, ABCB9, ABCC1, ABCC10,
ABCC11, ABCC2, ABCC3, ABCC5, ABCC8, ABCC9, ABCD2, ABCD3, ABCE1, ABCF1, ABCF2, ABCF3, ABCG1, ABCG2, ABCG4, ABCG5, ABCG8, ABHD1, ABHD10, ABHD11, ABHD12B, ABHD13, ABHD14B, ABHD15, ABHD16B,
ABHD17A, ABHD17C, ABHD18, ABHD2, ABHD3, ABHD5, ABHD6, ABHD8, ABI1, ABI3, ABI3BP, ABITRAM, ABL1, ABL2, ABLIM1, ABLIM3, ABR, ABRA, ABRACL, ABRAXAS1, ABRAXAS2, ABTB1, ABTB2, AC002321, AC026703,
AC092811, AC115618, AC145205, ACAA1, ACAA2, ACACA, ACACB, ACAD8, ACAD9, ACADL, ACADM, ACADS, ACADVL, ACAP1, ACAP2, ACAP3, ACAT1, ACAT2, ACBD3, ACBD4, ACBD5, ACBD6, ACCS, ACCSL, ACD,
ACE, ACER1, ACER2, ACHE, ACIN1, ACKR3, ACLY, ACMSD, ACO1, ACO2, ACOD1, ACOT1, ACOT11, ACOT12, ACOT13, ACOT2, ACOT4, ACOT6, ACOT7, ACOT8, ACOT9, ACOX1, ACOX2, ACOX3, ACOXL,
ACP1, ACP7, ACRBP, ACSBG1, ACSBG2, ACSF2, ACSF3, ACSL1, ACSL3, ACSL4, ACSL5, ACSL6, ACSM3, ACSM5, ACSS1, ACSS3, ACTA1, ACTA2, ACTB, ACTBL2, ACTC1, ACTG1, ACTG2, ACTL6A, ACTL6B,
ACTL7A, ACTL7B, ACTL8, ACTL9, ACTMAP, ACTN1, ACTN2, ACTN4, ACTR10, ACTR1A, ACTR1B, ACTR2, ACTR3, ACTR3B, ACTR3C, ACTR5, ACTR6, ACTRT1, ACTRT3, ACVR1, ACVR1B, ACVR1C, ACVR2A, ACVRL1, ACYP1,
ACYP2, ADA, ADA2, ADAD1, ADAD2, ADAM10, ADAM12, ADAM15, ADAM17, ADAM19, ADAM22, ADAM23, ADAM29, ADAM32, ADAM7, ADAM8, ADAM9, ADAMDEC1, ADAMTS1, ADAMTS10, ADAMTS12, ADAMTS13, ADAMTS14, ADAMTS15, ADAMTS18,
ADAMTS19, ADAMTS2, ADAMTS20, ADAMTS3, ADAMTS4, ADAMTS5, ADAMTS6, ADAMTS7, ADAMTSL1, ADAMTSL2, ADAMTSL3, ADAMTSL4, ADAMTSL4-AS1, ADAMTSL5, ADAR, ADARB1, ADARB2, ADAT1, ADAT2, ADAT3, ADCK1, ADCK2, ADCK5, ADCY1, ADCY10,
ADCY2, ADCY3, ADCY4, ADCY5, ADCY6, ADCY8, ADCY9, ADD1, ADD2, ADD3, ADGRB3, ADGRD1, ADGRD2, ADGRE3, ADGRE5, ADGRF1, ADGRF2P, ADGRF3, ADGRF4, ADGRG1, ADGRG3, ADGRG4, ADGRG5, ADGRG6, ADGRG7,
ADGRL1, ADGRL2, ADGRL3, ADH1A, ADH1B, ADH4, ADH5, ADH7, ADI1, ADIG, ADIPOR1, ADIPOR2, ADIRF, ADISSP, ADK, ADM2, ADNP, ADNP2, ADO, ADORA3, ADPGK, ADPRH, ADPRM, ADPRS, ADRA1A,
ADRA2C, ADRM1, ADSL, ADSS2, ADTRP, AEBP1, AEBP2, AFAP1, AFAP1L1, AFAP1L2, AFDN, AFF1, AFF2, AFF3, AFF4, AFG1L, AFG2A, AFG2B, AFG3L2, AFP, AFTPH, AGA, AGAP1, AGAP2, AGAP3,
AGAP4, AGAP5, AGAP6, AGAP7P, AGBL1, AGBL2, AGBL3, AGBL4, AGBL5, AGFG1, AGK, AGL, AGMAT, AGMO, AGO2, AGO4, AGPAT1, AGPAT2, AGPAT3, AGPAT4, AGPAT5, AGPS, AGR2, AGR3, AGRN,
AGRP, AGT, AGTPBP1, AGXT2, AHCTF1, AHCY, AHCYL1, AHDC1, AHI1, AHNAK, AHNAK2, AHR, AHSA1, AHSA2P, AHSG, AICDA, AIDA, AIF1L, AIFM1, AIFM3, AIG1, AIM2, AIMP1, AIMP2, AIP,
AIRE, AIRIM, AJAP1, AJUBA, AK1, AK2, AK4, AK5, AK7, AK8, AK9, AKAP1, AKAP10, AKAP11, AKAP12, AKAP13, AKAP17A, AKAP19, AKAP6, AKAP7, AKAP8, AKAP8L, AKAP9, AKIP1, AKIRIN1,
AKIRIN2, AKNA, AKNAD1, AKR1A1, AKR1B1, AKR1B10, AKR1B15, AKR1C1, AKR1C2, AKR1C3, AKR1C4, AKR1E2, AKR7A2, AKT1, AKT1S1, AKT2, AKT3, AKTIP, AL137798, AL354898, AL583828, AL592170, AL603926, ALAD, ALAS1,
ALAS2, ALB, ALCAM, ALDH16A1, ALDH18A1, ALDH1A1, ALDH1A2, ALDH1A3, ALDH1B1, ALDH1L1, ALDH2, ALDH3A1, ALDH3A2, ALDH4A1, ALDH5A1, ALDH6A1, ALDH7A1, ALDH9A1, ALDOA, ALDOB, ALDOC, ALG1, ALG10, ALG10B, ALG13,
ALG14, ALG1L1P, ALG2, ALG3, ALG5, ALG8, ALG9, ALK, ALKAL1, ALKBH1, ALKBH2, ALKBH3, ALKBH4, ALKBH5, ALKBH7, ALKBH8, ALLC, ALOX12, ALOX5, ALOX5AP, ALOXE3, ALPG, ALPI, ALPK1, ALPK2,
ALPK3, ALPL, ALPP, ALS2, ALS2CL, ALX1, ALYREF, AMBP, AMBRA1, AMD1, AMDHD1, AMELX, AMELY, AMER3, AMFR, AMIGO1, AMMECR1, AMN, AMOTL2, AMPD1, AMPD2, AMPD3, AMPH, AMT, AMTN,
AMY1A, AMZ1, AMZ2, ANAPC1, ANAPC10, ANAPC11, ANAPC13, ANAPC15, ANAPC16, ANAPC2, ANAPC4, ANAPC5, ANAPC7, ANGEL1, ANGEL2, ANGPT1, ANGPT2, ANGPT4, ANGPTL1, ANGPTL2, ANGPTL5, ANK1, ANK2, ANK3, ANKAR,
ANKDD1B, ANKEF1, ANKFN1, ANKHD1, ANKIB1, ANKK1, ANKMY2, ANKRD10, ANKRD11, ANKRD12, ANKRD13A, ANKRD13B, ANKRD13C, ANKRD13C-DT, ANKRD13D, ANKRD16, ANKRD17, ANKRD18A, ANKRD18B, ANKRD2, ANKRD20A1, ANKRD20A2P, ANKRD20A4P, ANKRD22, ANKRD24,
ANKRD26, ANKRD27, ANKRD29, ANKRD30A, ANKRD30B, ANKRD31, ANKRD33, ANKRD33B, ANKRD34A, ANKRD34B, ANKRD35, ANKRD36BP1, ANKRD37, ANKRD39, ANKRD40, ANKRD42, ANKRD44, ANKRD49, ANKRD50, ANKRD52, ANKRD55, ANKRD6, ANKRD61, ANKRD62, ANKRD7,
ANKRD9, ANKS1A, ANKS1B, ANKS3, ANKS4B, ANKS6, ANKUB1, ANKZF1, ANLN, ANO10, ANO2, ANO3, ANO6, ANO7, ANO8, ANP32A, ANP32B, ANP32E, ANPEP, ANTKMT, ANXA1, ANXA10, ANXA11, ANXA13, ANXA2,
ANXA2R, ANXA3, ANXA4, ANXA5, ANXA6, ANXA7, ANXA8L1, ANXA9, AOAH, AOC1, AOC2, AOC3, AOPEP, AOX1, AP1AR, AP1B1, AP1G1, AP1G2, AP1M1, AP1S1, AP1S2, AP1S3, AP2A1, AP2A2, AP2B1,
AP2M1, AP2S1, AP3B1, AP3B2, AP3D1, AP3S1, AP4B1, AP4E1, AP4S1, AP5M1, AP5S1, AP5Z1, APAF1, APBA1, APBA2, APBA3, APBB1, APBB1IP, APBB2, APBB3, APC, APC2, APCDD1, APCS, APEH,
APEX1, APH1A, API5, APIP, APLF, APLNR, APLP1, APLP2, APMAP, APOA1, APOA4, APOBEC2, APOBEC3A, APOBEC3C, APOBEC3D, APOBEC3G, APOBEC4, APOBR, APOC2, APOD, APOE, APOH, APOL1, APOL2, APOL3,
APOL5, APOL6, APOLD1, APOO, APP, APPL1, APPL2, APRT, APTX, AQP1, AQP11, AQP3, AQP5, AQP7, AQR, ARAP1, ARAP2, ARAP3, ARB2A, ARC, ARCN1, AREG, ARF1, ARF3, ARF4,
ARF5, ARF6, ARFGAP1, ARFGAP2, ARFGAP3, ARFGEF1, ARFGEF2, ARFGEF3, ARFIP1, ARFIP2, ARFRP1, ARG1, ARGLU1, ARHGAP1, ARHGAP10, ARHGAP11A, ARHGAP12, ARHGAP15, ARHGAP17, ARHGAP18, ARHGAP19, ARHGAP20, ARHGAP21, ARHGAP22, ARHGAP23,
ARHGAP24, ARHGAP25, ARHGAP26, ARHGAP28, ARHGAP29, ARHGAP30, ARHGAP31, ARHGAP32, ARHGAP33, ARHGAP35, ARHGAP36, ARHGAP39, ARHGAP4, ARHGAP40, ARHGAP42, ARHGAP45, ARHGAP6, ARHGAP9, ARHGDIA, ARHGDIB, ARHGDIG, ARHGEF1, ARHGEF10, ARHGEF10L, ARHGEF11,
ARHGEF12, ARHGEF15, ARHGEF16, ARHGEF17, ARHGEF18, ARHGEF2, ARHGEF25, ARHGEF26, ARHGEF28, ARHGEF3, ARHGEF35, ARHGEF38, ARHGEF39, ARHGEF4, ARHGEF40, ARHGEF5, ARHGEF6, ARHGEF7, ARID1A, ARID1B, ARID3A, ARID3B, ARID4A, ARID5A, ARID5B,
ARIH1, ARK2C, ARK2N, ARL10, ARL11, ARL13A, ARL13B, ARL14, ARL14EP, ARL16, ARL2, ARL2BP, ARL3, ARL4C, ARL4D, ARL5A, ARL5B, ARL6, ARL6IP1, ARL6IP4, ARL6IP5, ARL6IP6, ARL8A, ARL8B, ARLN,
ARMC1, ARMC10, ARMC3, ARMC5, ARMC6, ARMC7, ARMC8, ARMC9, ARMCX1, ARMCX3, ARMCX4, ARMCX5, ARMCX6, ARMH1, ARMH3, ARMH4, ARNT, ARNT2, ARPC1A, ARPC2, ARPC3, ARPC4, ARPC5, ARPC5L, ARPIN,
ARPP19, ARRB1, ARRDC1, ARRDC1-AS1, ARRDC2, ARRDC3, ARRDC4, ARRDC5, ARSA, ARSB, ARSD, ARSF, ARSG, ARSH, ARSK, ART1, ART4, ARTN, ARV1, ARVCF, AS3MT, ASAH1, ASAP1, ASAP2, ASAP3,
ASB10, ASB11, ASB12, ASB13, ASB15, ASB3, ASB4, ASB5, ASB6, ASB7, ASB8, ASB9, ASCC1, ASCC2, ASCC3, ASCL3, ASH2L, ASIC2, ASIC4, ASL, ASMTL, ASNS, ASNSD1, ASPA, ASPDH,
ASPH, ASPHD1, ASPM, ASPN, ASPSCR1, ASRGL1, ASS1, ASTE1, ASTL, ASTN2, ASXL2, ASXL3, ATAD1, ATAD2, ATAD2B, ATAD3A, ATAD3B, ATAT1, ATE1, ATF1, ATF2, ATF3, ATF4, ATF5, ATF6,
ATF7IP, ATF7IP2, ATG10, ATG101, ATG12, ATG13, ATG14, ATG16L1, ATG16L2, ATG2A, ATG2B, ATG3, ATG4A, ATG4B, ATG4C, ATG4D, ATG5, ATG7, ATG9A, ATIC, ATL1, ATM, ATMIN, ATN1, ATOH7,
ATOH8, ATOSA, ATOSB, ATOX1, ATP10A, ATP10B, ATP10D, ATP11AUN, ATP11B, ATP12A, ATP13A1, ATP13A2, ATP13A3, ATP13A4, ATP13A5, ATP1A1, ATP1A1-AS1, ATP1A3, ATP1A4, ATP1B1, ATP1B3, ATP1B4, ATP23, ATP2A1, ATP2A2,
ATP2A3, ATP2B1, ATP2B2, ATP2B3, ATP2B4, ATP2C1, ATP2C2, ATP4B, ATP5F1A, ATP5F1B, ATP5F1D, ATP5F1E, ATP5IF1, ATP5MC2, ATP5MC3, ATP5ME, ATP5MF, ATP5MG, ATP5MJ, ATP5MK, ATP5PB, ATP5PD, ATP5PF, ATP5PO, ATP6AP1,
ATP6AP1L, ATP6AP2, ATP6V0A1, ATP6V0A2, ATP6V0B, ATP6V0C, ATP6V0D1, ATP6V0D2, ATP6V0E1, ATP6V1A, ATP6V1B1, ATP6V1B2, ATP6V1C1, ATP6V1D, ATP6V1E1, ATP6V1F, ATP6V1G1, ATP6V1H, ATP7A, ATP7B, ATP8A1, ATP8A2, ATP8B1, ATP8B3, ATP8B4,
ATP9A, ATP9B, ATPAF1, ATPAF2, ATRAID, ATRIP, ATRN, ATRNL1, ATRX, ATXN1, ATXN10, ATXN2, ATXN2L, ATXN3, ATXN3L, ATXN7, ATXN7L1, ATXN7L2, ATXN7L3, AUH, AUNIP, AUP1, AURKA, AURKAIP1, AURKB,
AURKC, AUTS2, AVEN, AVL9, AVPI1, AVPR1B, AVPR2, AWAT1, AXDND1, AXIN1, AXIN2, AXL, AZGP1, AZI2, AZIN1, AZIN2, B1AKH7, B2M, B3GALNT2, B3GALT5, B3GALT5-AS1, B3GAT1, B3GAT2, B3GAT3, B3GLCT,
B3GNT1, B3GNT4, B3GNT5, B3GNT7, B3GNT9, B4DH84, B4DUG6, B4GALNT1, B4GALNT2, B4GALNT4, B4GALT1, B4GALT2, B4GALT3, B4GALT4, B4GALT5, B4GALT6, B4GALT7, B5MC12, B5MCZ7, B8ZZR3, B8ZZS3, B8ZZY5, B9A007, B9A019, B9D1,
B9D2, BAALC, BABAM1, BACE1, BACE2, BACH1, BACH2, BAD, BAG1, BAG2, BAG3, BAG4, BAG5, BAG6, BAHCC1, BAHD1, BAIAP2, BAIAP2L1, BAIAP2L2, BAIAP3, BAK1, BAMBI, BANF1, BANF2, BANK1,
BAP1, BARD1, BARHL1, BARHL2, BARX2, BASP1, BATF2, BAX, BAZ1A, BAZ1B, BAZ2A, BAZ2B, BBC3, BBLN, BBOF1, BBOX1, BBS1, BBS12, BBS2, BBS4, BBS5, BBS7, BBS9, BBX, BCAM,
BCAN, BCAP29, BCAP31, BCAR1, BCAR3, BCAS1, BCAS2, BCAS3, BCAS4, BCAT1, BCAT2, BCCIP, BCDIN3D, BCHE, BCKDHA, BCKDHB, BCKDK, BCL10, BCL11A, BCL11B, BCL2, BCL2A1, BCL2L1, BCL2L11, BCL2L12,
BCL2L13, BCL2L15, BCL2L2, BCL3, BCL6, BCL7A, BCL7B, BCL7C, BCL9, BCL9L, BCLAF1, BCLAF3, BCO1, BCO2, BCOR, BCORL1, BCR, BCS1L, BDH1, BDH2, BDKRB1, BDKRB2, BDNF, BEAN1, BECN1,
BEGAIN, BEND2, BEND3, BEND4, BEND5, BEND6, BEST2, BEST3, BEST4, BET1L, BEX1, BEX2, BEX3, BEX4, BFSP1, BGN, BHLHA15, BHLHA9, BHLHE22, BHLHE23, BHLHE40, BICC1, BICD1, BICD2, BICDL1,
BICDL2, BICRA, BICRAL, BID, BIK, BIN1, BIN2, BIN3, BIRC2, BIRC3, BIRC5, BIRC6, BIRC7, BIRC8, BIVM, BLACE, BLCAP, BLK, BLM, BLMH, BLNK, BLOC1S1, BLOC1S4, BLOC1S6, BLTP1,
BLTP2, BLTP3A, BLTP3B, BLVRA, BLVRB, BLZF1, BMAL1, BMF, BMI1, BMP1, BMP2K, BMP3, BMP4, BMP6, BMP8A, BMP8B, BMPER, BMPR1A, BMPR1B, BMPR2, BMS1, BMX, BNC2, BNIP1, BNIP2,
BNIP3, BNIP3L, BNIP5, BNIPL, BOC, BOD1, BOD1L1, BOK, BOLA1, BOLA2, BOLA3, BOLL, BORA, BORCS5, BORCS6, BORCS7, BPGM, BPHL, BPIFB3, BPIFB6, BPIFC, BPNT2, BPTF, BRAF, BRAP,
BRCA1, BRCA2, BRD10, BRD2, BRD3, BRD4, BRD7, BRD8, BRD9, BRDT, BRF2, BRI3, BRI3BP, BRINP3, BRIP1, BRIX1, BRME1, BRMS1, BRMS1L, BROX, BRPF1, BRPF3, BRSK1, BRWD1, BRWD3,
BSCL2, BSDC1, BSG, BSN, BSPH1, BSPRY, BST1, BST2, BSX, BTAF1, BTBD1, BTBD10, BTBD16, BTBD18, BTBD2, BTBD3, BTBD6, BTBD7, BTBD8, BTBD9, BTF3, BTF3L4, BTG1, BTG2, BTG3,
BTK, BTLA, BTN1A1, BTN2A1, BTN2A2, BTN3A1, BTN3A2, BTN3A3, BTNL3, BTNL9, BTRC, BUB1, BUB1B, BUB3, BUD13, BUD31, BYSL, BZW1, BZW2, C10orf126, C10orf55, C10orf62, C10orf71, C10orf88, C10orf95,
C11orf24, C11ORF48, C11orf52, C11orf58, C11orf65, C11orf68, C11orf86, C11orf96, C12orf42, C12orf43, C12orf57, C12orf60, C12orf71, C12orf76, C14orf119, C14orf132, C14orf180, C14orf39, C14orf93, C15orf32, C15orf40, C15orf61, C15orf62, C16orf46, C16orf54,
C16orf78, C16orf86, C16orf89, C16orf96, C17orf100, C17orf58, C17orf67, C17orf75, C17orf78, C18orf32, C18orf54, C18orf63, C19orf12, C19orf18, C19orf25, C19orf33, C19orf38, C19orf44, C19orf47, C19orf53, C19orf81, C1D, C1GALT1, C1GALT1C1, C1orf105,
C1orf116, C1orf122, C1orf159, C1orf162, C1orf174, C1orf185, C1orf198, C1orf21, C1orf216, C1orf220, C1orf226, C1orf35, C1orf50, C1orf52, C1orf54, C1orf74, C1orf87, C1orf94, C1QA, C1QB, C1QBP, C1QC, C1QL2, C1QL3, C1QTNF1,
C1QTNF12, C1QTNF2, C1QTNF6, C1QTNF7, C1QTNF9, C1QTNF9B, C1R, C1RL, C1S, C20orf144, C20orf202, C21orf140, C21orf58, C21orf91, C22orf15, C22orf23, C22orf46P, C2CD2, C2CD2L, C2CD3, C2CD4B, C2CD5, C2orf66, C2orf68, C2orf69,
C2orf72, C2orf76, C2orf80, C2orf81, C3, C3AR1, C3orf18, C3orf38, C3orf52, C3orf62, C3orf70, C4BPA, C4BPB, C4orf17, C4orf36, C4orf46, C4orf50, C5AR1, C5AR2, C5orf15, C5orf22, C5orf24, C5orf34, C5orf46, C5orf47,
C5orf52, C5orf58, C5orf63, C6, C6orf118, C6orf132, C6orf136, C6orf163, C6orf52, C6orf58, C6orf62, C6orf89, C7, C7orf25, C7orf57, C8orf33, C8orf34, C8orf44, C8orf48, C8orf58, C8orf76, C8orf82, C9, C9J1J8, C9J9V8,
C9JKK2, C9JYP6, C9orf163, C9orf40, C9orf43, C9orf72, C9orf78, C9orf85, CA11, CA12, CA13, CA14, CA3, CA4, CA5B, CA6, CA7, CA8, CAAP1, CAB39, CAB39L, CABCOCO1, CABIN1, CABP1, CABP5,
CABYR, CACFD1, CACHD1, CACNA1B, CACNA1C, CACNA1E, CACNA1G, CACNA1H, CACNA1S, CACNA2D1, CACNB1, CACNB2, CACNB4, CACNG1, CACNG4, CACNG5, CACTIN, CACYBP, CAD, CADM1, CADM2, CADM4, CADPS, CAGE1, CALB2,
CALCOCO1, CALCOCO2, CALCR, CALCRL, CALD1, CALHM1, CALHM2, CALHM3, CALHM4, CALHM5, CALHM6, CALM1, CALM2, CALM3, CALML3, CALML5, CALML6, CALR, CALU, CALY, CAMK1, CAMK1D, CAMK1G, CAMK2A, CAMK2D,
CAMK2G, CAMK2N2, CAMK4, CAMKK1, CAMKK2, CAMLG, CAMP, CAMSAP1, CAMSAP2, CAMSAP3, CAMTA1, CAND1, CAND2, CANT1, CANX, CAP1, CAPG, CAPN1, CAPN10, CAPN11, CAPN12, CAPN13, CAPN14, CAPN15, CAPN2,
CAPN3, CAPN5, CAPN6, CAPN8, CAPN9, CAPNS1, CAPRIN1, CAPRIN2, CAPS2, CAPSL, CAPZA1, CAPZA2, CAPZB, CARD10, CARD11, CARD14, CARD16, CARD19, CARD6, CARD8, CARD9, CARF, CARHSP1, CARINH, CARM1,
CARMIL1, CARMIL2, CARMIL3, CARNMT1, CARNS1, CARS1, CARS2, CARTPT, CASC3, CASD1, CASK, CASP1, CASP10, CASP16P, CASP2, CASP3, CASP4, CASP5, CASP6, CASP7, CASP8, CASP9, CASQ2, CASS4, CAST,
CASTOR2, CASZ1, CAT, CATIP, CATSPER2, CATSPERB, CATSPERG, CATSPERQ, CATSPERT, CATSPERZ, CAV1, CAVIN1, CAVIN4, CBFA2T2, CBFB, CBL, CBLB, CBLIF, CBLL1, CBLL2, CBR1, CBR3, CBR4, CBX1, CBX2,
CBX3, CBX4, CBX5, CBX6, CBX7, CBX8, CC2D1A, CC2D1B, CCAR1, CCAR2, CCBE1, CCDC102A, CCDC102B, CCDC106, CCDC110, CCDC112, CCDC116, CCDC117, CCDC12, CCDC120, CCDC121, CCDC122, CCDC124, CCDC125, CCDC126,
CCDC127, CCDC13, CCDC134, CCDC137, CCDC138, CCDC14, CCDC140, CCDC141, CCDC144A, CCDC144NL, CCDC146, CCDC148, CCDC149, CCDC15, CCDC150, CCDC152, CCDC157, CCDC158, CCDC159, CCDC160, CCDC167, CCDC170, CCDC171, CCDC172, CCDC174,
CCDC175, CCDC178, CCDC18, CCDC180, CCDC182, CCDC184, CCDC185, CCDC186, CCDC190, CCDC198, CCDC24, CCDC25, CCDC27, CCDC28A, CCDC28B, CCDC32, CCDC34, CCDC38, CCDC40, CCDC42, CCDC43, CCDC47, CCDC50, CCDC51, CCDC57,
CCDC59, CCDC6, CCDC61, CCDC62, CCDC63, CCDC68, CCDC69, CCDC7, CCDC71, CCDC73, CCDC77, CCDC78, CCDC8, CCDC80, CCDC81, CCDC82, CCDC83, CCDC85A, CCDC85B, CCDC85C, CCDC86, CCDC87, CCDC88A, CCDC88B, CCDC88C,
CCDC89, CCDC9, CCDC90B, CCDC91, CCDC92, CCDC93, CCDC97, CCDC9B, CCER1, CCIN, CCK, CCKAR, CCKBR, CCL1, CCL14, CCL17, CCL18, CCL19, CCL2, CCL20, CCL21, CCL25, CCL4, CCL5, CCM2,
CCN1, CCN2, CCN4, CCNA2, CCNB1, CCNB2, CCNB3, CCNC, CCND1, CCND2, CCND3, CCNDBP1, CCNE1, CCNE2, CCNG1, CCNG2, CCNH, CCNI, CCNI2, CCNJ, CCNJL, CCNL1, CCNL2, CCNP, CCNT1,
CCNT2, CCNY, CCNYL1, CCP110, CCR10, CCR2, CCR3, CCR4, CCR6, CCR7, CCR9, CCRL2, CCS, CCSER1, CCSER2, CCT2, CCT3, CCT4, CCT5, CCT6A, CCT6B, CCT7, CCT8, CCT8L2, CCZ1B,
CD101, CD109, CD14, CD151, CD163, CD163L1, CD164, CD180, CD19, CD1A, CD1B, CD1C, CD1D, CD1E, CD2, CD200, CD207, CD209, CD22, CD226, CD244, CD247, CD27, CD274, CD276,
CD2AP, CD2BP2, CD300A, CD300C, CD300E, CD300LD, CD300LD-AS1, CD300LF, CD300LG, CD33, CD34, CD37, CD38, CD3D, CD3E, CD3G, CD4, CD40, CD40LG, CD44, CD46, CD47, CD48, CD5, CD52,
CD53, CD55, CD59, CD6, CD63, CD68, CD69, CD7, CD72, CD74, CD79A, CD79B, CD80, CD81, CD82, CD83, CD86, CD8A, CD8B, CD9, CD99, CD99L2, CDADC1, CDAN1, CDC123,
CDC14A, CDC14B, CDC16, CDC20, CDC20B, CDC23, CDC25A, CDC25B, CDC25C, CDC26, CDC27, CDC34, CDC37, CDC37L1, CDC40, CDC42, CDC42BPA, CDC42BPG, CDC42EP1, CDC42EP2, CDC42EP3, CDC42EP4, CDC42SE1, CDC42SE2, CDC45,
CDC50A, CDC5L, CDC6, CDC7, CDC73, CDCA2, CDCA3, CDCA5, CDCA7, CDCA7L, CDCA8, CDCP1, CDH1, CDH11, CDH12, CDH13, CDH16, CDH17, CDH18, CDH2, CDH20, CDH22, CDH23, CDH26, CDH3,
CDH4, CDH5, CDH6, CDH7, CDH9, CDHR1, CDHR3, CDHR4, CDIN1, CDIP1, CDIPT, CDK1, CDK10, CDK11A, CDK12, CDK13, CDK14, CDK15, CDK16, CDK17, CDK18, CDK19, CDK2, CDK20, CDK2AP1,
CDK2AP2, CDK4, CDK5, CDK5RAP1, CDK5RAP2, CDK5RAP3, CDK6, CDK7, CDK9, CDKAL1, CDKL2, CDKL3, CDKL4, CDKL5, CDKN1A, CDKN1B, CDKN1C, CDKN2A, CDKN2AIP, CDKN2B, CDKN2C, CDKN2D, CDKN3, CDNF, CDON,
CDPF1, CDR2, CDR2L, CDRT15, CDRT4, CDS1, CDS2, CDSN, CDT1, CDV3, CDYL, CDYL2, CEACAM1, CEACAM18, CEACAM19, CEACAM21, CEACAM3, CEACAM4, CEACAM5, CEACAM6, CEACAM8, CEBPB, CEBPD, CEBPE, CEBPG,
CEBPZ, CEBPZOS, CECR2, CEL, CELA3A, CELA3B, CELF1, CELF2, CELF3, CELF4, CELF6, CELSR2, CELSR3, CEMIP, CEMIP2, CEMP1, CEND1, CENPA, CENPB, CENPBD1P, CENPE, CENPF, CENPH, CENPI, CENPK,
CENPL, CENPM, CENPP, CENPS-CORT, CENPT, CENPU, CENPV, CEP104, CEP112, CEP120, CEP126, CEP128, CEP15, CEP162, CEP164, CEP170, CEP170B, CEP19, CEP192, CEP20, CEP290, CEP295, CEP350, CEP44, CEP55,
CEP57, CEP57L1, CEP68, CEP70, CEP72, CEP76, CEP78, CEP83, CEP85, CEP85L, CEP89, CEP97, CEPT1, CER1, CERKL, CERS2, CERS3, CERS4, CERS5, CERS6, CERT1, CES1, CES2, CES3, CES4A,
CES5A, CETN1, CETN2, CETN3, CFAP107, CFAP119, CFAP126, CFAP141, CFAP144, CFAP144P1, CFAP157, CFAP161, CFAP20, CFAP210, CFAP221, CFAP251, CFAP263, CFAP276, CFAP298, CFAP299, CFAP300, CFAP36, CFAP410, CFAP418, CFAP43,
CFAP45, CFAP47, CFAP52, CFAP53, CFAP54, CFAP58, CFAP61, CFAP65, CFAP68, CFAP70, CFAP77, CFAP90, CFAP92, CFAP95, CFAP96, CFAP97, CFAP97D1, CFB, CFDP1, CFH, CFHR1, CFHR5, CFI, CFL1, CFL2,
CFLAR, CFTR, CGAS, CGB2, CGB7, CGB8, CGGBP1, CGN, CGNL1, CGREF1, CGRRF1, CHAC1, CHAC2, CHADL, CHAF1A, CHAF1B, CHAMP1, CHCHD1, CHCHD2, CHCHD3, CHCHD5, CHCHD6, CHCHD7, CHCT1, CHD1,
CHD1L, CHD2, CHD3, CHD4, CHD5, CHD7, CHD8, CHD9, CHDH, CHEK1, CHEK2, CHERP, CHFR, CHGB, CHI3L2, CHIA, CHIC1, CHIC2, CHID1, CHIT1, CHKA, CHL1, CHLSN, CHM, CHML,
CHMP1A, CHMP2A, CHMP2B, CHMP4A, CHMP4B, CHMP4C, CHMP5, CHMP6, CHMP7, CHN2, CHODL, CHORDC1, CHP1, CHP2, CHPF, CHPF2, CHPT1, CHRD, CHRDL1, CHRDL2, CHRM2, CHRM3, CHRM5, CHRNA1, CHRNA10,
CHRNA3, CHRNA4, CHRNA5, CHRNA7, CHRNB1, CHRNB2, CHRNB3, CHST10, CHST11, CHST12, CHST15, CHST2, CHST5, CHST8, CHST9, CHSY1, CHTF8, CHTOP, CHUK, CHURC1-FNTB, CIAO1, CIAO2A, CIAO2B, CIAO3, CIAPIN1,
CIART, CIB1, CIB2, CIB3, CIB4, CIBAR1, CIC, CIDEB, CIDEC, CIITA, CILK1, CILP2, CIMAP1A, CIMAP1D, CIMAP2, CIMAP3, CIMIP2A, CIMIP2C, CIMIP6, CIP2A, CIPC, CIRBP, CIROZ, CIRSR, CISD1,
CISD2, CISD3, CISH, CIT, CITED2, CITED4, CIZ1, CKAP2, CKAP2L, CKAP4, CKAP5, CKMT1A, CKMT1B, CKS1B, CKS2, CLASP1, CLASRP, CLBA1, CLCA4, CLCC1, CLCF1, CLCN2, CLCN3, CLCN4, CLCN5,
CLCN6, CLCN7, CLDN1, CLDN10, CLDN11, CLDN12, CLDN15, CLDN18, CLDN2, CLDN3, CLDN4, CLDN5, CLDN6, CLDN7, CLDN8, CLDN9, CLDND1, CLDND2, CLEC10A, CLEC12A, CLEC16A, CLEC18C, CLEC1A, CLEC2A, CLEC2B,
CLEC2D, CLEC3B, CLEC4C, CLEC4D, CLEC4E, CLEC4F, CLEC4G, CLEC4M, CLEC7A, CLGN, CLHC1, CLIC1, CLIC2, CLIC3, CLIC4, CLIC6, CLINT1, CLIP1, CLIP2, CLIP3, CLK1, CLK2, CLK3, CLK4, CLMN,
CLMP, CLN5, CLNK, CLNS1A, CLOCK, CLP1, CLPB, CLPP, CLPSL2, CLPTM1L, CLPX, CLRN2, CLRN3, CLSTN1, CLTA, CLTB, CLTC, CLTRN, CLU, CLUH, CLUL1, CLXN, CLYBL, CMA1, CMAS,
CMC1, CMC2, CMC4, CMKLR2, CMPK1, CMPK2, CMSS1, CMTM1, CMTM2, CMTM3, CMTM4, CMTM6, CMTM7, CMTM8, CMTR1, CMTR2, CMYA5, CNBD1, CNBD2, CNBP, CNDP2, CNEP1R1, CNFN, CNGA2, CNGB3,
CNIH1, CNIH2, CNIH3, CNIH4, CNKSR1, CNKSR2, CNKSR3, CNMD, CNN2, CNN3, CNNM1, CNNM3, CNNM4, CNOT1, CNOT10, CNOT12, CNOT2, CNOT3, CNOT4, CNOT6L, CNOT7, CNOT8, CNOT9, CNP, CNPPD1,
CNPY1, CNPY2, CNPY3, CNPY4, CNR1, CNR2, CNRIP1, CNST, CNTD1, CNTF, CNTFR, CNTLN, CNTN1, CNTN2, CNTN4, CNTN5, CNTN6, CNTNAP1, CNTNAP4, CNTRL, CNTROB, COA3, COA4, COA6, COA7,
COASY, COBL, COBLL1, COG1, COG3, COG4, COG5, COG6, COG7, COG8, COIL, COL10A1, COL11A1, COL11A2, COL12A1, COL13A1, COL14A1, COL15A1, COL16A1, COL17A1, COL18A1, COL19A1, COL1A1, COL1A2, COL20A1,
COL21A1, COL22A1, COL23A1, COL24A1, COL25A1, COL27A1, COL28A1, COL3A1, COL4A2, COL4A3, COL5A1, COL5A3, COL6A1, COL6A2, COL6A3, COL6A5, COL6A6, COL8A2, COL9A3, COLEC10, COLEC11, COLGALT1, COLGALT2, COMMD1, COMMD10,
COMMD2, COMMD3, COMMD4, COMMD5, COMMD7, COMMD8, COMMD9, COMP, COMT, COMTD1, COP1, COPA, COPB1, COPB2, COPE, COPG1, COPRS, COPS2, COPS3, COPS4, COPS5, COPS6, COPS7A, COPS7B, COPS8,
COPS9, COPZ1, COPZ2, COQ10B, COQ3, COQ4, COQ5, COQ6, COQ8A, COQ8B, COQ9, CORO1A, CORO1B, CORO1C, CORO2A, CORO2B, CORO6, CORO7-PAM16, COTL1, COX10, COX11, COX14, COX15, COX17, COX18,
COX20, COX4I1, COX5A, COX5B, COX6A1, COX6A1P2, COX6B1, COX6C, COX7A2, COX7A2L, COX7B, COX7C, COX8A, COX8C, COXFA4, COXFA4L3, CP, CPA1, CPA3, CPA4, CPAMD8, CPAP, CPB2, CPD, CPE,
CPEB1, CPEB4, CPED1, CPLANE1, CPLANE2, CPN2, CPNE1, CPNE3, CPNE4, CPNE5, CPNE6, CPNE7, CPNE9, CPOX, CPPED1, CPSF2, CPSF3, CPSF4, CPSF4L, CPSF6, CPSF7, CPT1A, CPT1B, CPT2, CPTP,
CPVL, CPXCR1, CR1, CR1L, CR2, CRABP1, CRACD, CRACDL, CRACR2A, CRACR2B, CRADD, CRAMP1, CRAT, CRB3, CRBN, CRCP, CRCT1, CREB1, CREB3L1, CREB3L2, CREB3L3, CREB3L4, CREBBP, CREBL2, CREBZF,
CREG1, CRELD1, CRELD2, CREM, CRH, CRHR2, CRIP1, CRIP2, CRIP3, CRIPTO, CRISP1, CRISP3, CRISPLD1, CRISPLD2, CRK, CRKL, CRLF1, CRLF3, CRMP1, CRNN, CROT, CRP, CRPPA, CRTAC1, CRTAM,
CRTAP, CRTC1, CRTC2, CRTC3, CRX, CRY1, CRY2, CRYAB, CRYBA2, CRYBB3, CRYBG1, CRYBG2, CRYGN, CRYL1, CRYM, CRYZ, CRYZL1, CS, CSAD, CSDC2, CSDE1, CSE1L, CSF1, CSF1R, CSF2RA,
CSF2RB, CSF3, CSF3R, CSGALNACT2, CSH2, CSHL1, CSK, CSKMT, CSMD2, CSMD3, CSN2, CSNK1A1, CSNK1D, CSNK1E, CSNK1G1, CSNK1G2, CSNK1G3, CSNK2A1, CSNK2B, CSPG4, CSPP1, CSRNP1, CSRNP2, CSRNP3, CSRP1
